Phenotype: anal stenosis
Species: Mus musculus
Database: Mouse Genome Informatics, Mammalian Phenotype annotations of single-gene genotypes
Description: abnormal narrowing or constriction of the anal canal
Identifier: MP:0009052
Synonyms: proctostenosis; stricture of the anus
Parent terms: is a abnormal anal canal morphology

Genes whose perturbation gives this phenotype (1):
- Gt(ROSA)26Sor (gene trap ROSA 26, Philippe Soriano): Gt(ROSA)26Sor<tm3(tetO-EGFP,-RNAi:T)Bgh>/Gt(ROSA)26Sor PMID:22995555
